Organism: Mus musculus
Source: Mouse Genome Informatics, Mammalian Phenotype annotations of single-gene genotypes

Genes whose perturbation gives this phenotype (2):
- Nnt (nicotinamide nucleotide transhydrogenase): Nnt<C57BL/6J>/Nnt<C57BL/6J> PMID:22634753
- Pomc (pro-opiomelanocortin-alpha): Pomc<tm1Low>/Pomc<tm1Low> PMID:17095588

Phenotype: disorganized adrenal gland zona fasciculata
derangement of the pattern of the cells in the wide middle zone of the adrenal cortex
Identifier: MP:0014285
Synonyms: disorganised adrenal gland zona fasciculata
Parent terms: is a abnormal adrenal gland zona fasciculata morphology
